glycerol-3-phosphate O-acyltransferase activity
Xenopus laevis, Gene Ontology annotations

Catalysis of the reaction: an acyl-CoA + sn-glycerol 3-phosphate = a 1-acyl-sn-glycero-3-phosphate + CoA.

Identifier: GO:0004366
Parent terms: is a acyltransferase activity, transferring groups other than amino-acyl groups
Aspect: molecular function
Evidence codes: IEA electronic annotation; ISS sequence or structural similarity

Genes annotated directly (3):
- gpam.L (glycerol-3-phosphate acyltransferase, mitochondrial L homeolog): enables, IEA
- gpam.S (glycerol-3-phosphate acyltransferase, mitochondrial S homeolog): enables, IEA
- gpat3.L (glycerol-3-phosphate acyltransferase 3 L homeolog): enables, IEA; ISS
